# regulation of myoblast proliferation

Organism: Macaca mulatta
Source: Gene Ontology annotations
Aspect: biological process
Evidence codes: IBA biological aspect of ancestor; IEA electronic annotation

Any process that modulates the frequency, rate or extent of myoblast proliferation.

Genes annotated directly (2):
- ZNF609 (zinc finger protein 609): involved in, IEA
- KLHL41 (kelch like family member 41): involved in, IBA; IEA

Further genes annotated to more specific terms (7):
- MSTN (myostatin)
- PPARD (peroxisome proliferator activated receptor delta)
- SOX15 (SRY-box transcription factor 15)
- MEGF10 (multiple EGF like domains 10)
- ATF2 (activating transcription factor 2)
- MEIS2 (Meis homeobox 2)
- GATA6 (GATA binding protein 6)

Identifier: GO:2000291
Parent terms: is a regulation of cell population proliferation
Regulates: regulates myoblast proliferation
Child terms with annotated genes: regulation of cardiac muscle myoblast proliferation (3); positive regulation of myoblast proliferation (6); negative regulation of myoblast proliferation (1)
